positive regulation of mitochondrial fusion
Xenopus tropicalis, Gene Ontology annotations

Any process that increases the frequency, rate or extent of merging of two or more mitochondria within a cell to form a single compartment.

Identifier: GO:0010636
Parent terms: is a regulation of mitochondrial fusion; is a positive regulation of organelle organization; is a positive regulation of developmental process
Regulates: positively regulates mitochondrial fusion
Aspect: biological process
Evidence codes: IEA electronic annotation

Genes annotated directly (1):
- yme1l1 (YME1 like 1 ATPase): acts upstream of or within, IEA
